thrombin-activated receptor signaling pathway
Canis lupus familiaris, Gene Ontology annotations

A G protein-coupled receptor signaling pathway initiated by thrombin binding to its receptor on the surface of a target cell, and ending with the regulation of a downstream cellular process.

Identifier: GO:0070493
Synonyms: thrombin receptor signaling pathway; thrombin receptor signalling pathway
Parent terms: is a G protein-coupled receptor signaling pathway
Aspect: biological process
Evidence codes: IEA electronic annotation

Genes annotated directly: involved in, IEA (9):
- DGKQ (diacylglycerol kinase theta)
- F2 (coagulation factor II, thrombin)
- F2R (coagulation factor II thrombin receptor)
- F2RL1 (F2R like trypsin receptor 1)
- F2RL2 (coagulation factor II thrombin receptor like 2)
- F2RL3 (F2R like thrombin or trypsin receptor 3)
- P2RY8 (P2Y receptor family member 8)
- PLEK (pleckstrin)
- VPS54 (VPS54 subunit of GARP complex)
